Organism: Homo sapiens
Source: miEAA, GO Annotations indirect mature

microRNAs (339):
hsa-let-7a-5p, hsa-miR-1-3p, hsa-miR-100-5p, hsa-miR-101-3p, hsa-miR-103a-2-5p, hsa-miR-103a-3p, hsa-miR-105-5p, hsa-miR-106a-3p, hsa-miR-106a-5p, hsa-miR-106b-5p, hsa-miR-107, hsa-miR-10a-3p, hsa-miR-1179, hsa-miR-1202, hsa-miR-122b-5p, hsa-miR-124-3p, hsa-miR-1243, hsa-miR-1255a, hsa-miR-1255b-5p, hsa-miR-126-3p, hsa-miR-1276, hsa-miR-1277-5p, hsa-miR-128-3p, hsa-miR-1281, hsa-miR-1285-3p,
hsa-miR-1285-5p, hsa-miR-1298-5p, hsa-miR-1303, hsa-miR-1305, hsa-miR-1343-3p, hsa-miR-141-3p, hsa-miR-142-3p, hsa-miR-142-5p, hsa-miR-143-3p, hsa-miR-155-3p, hsa-miR-155-5p, hsa-miR-15a-5p, hsa-miR-15b-5p, hsa-miR-16-5p, hsa-miR-17-5p, hsa-miR-186-5p, hsa-miR-188-5p, hsa-miR-18a-3p, hsa-miR-1908-5p, hsa-miR-190a-3p, hsa-miR-1913, hsa-miR-1914-3p, hsa-miR-195-5p, hsa-miR-196a-5p, hsa-miR-19a-3p,
hsa-miR-19b-3p, hsa-miR-200a-3p, hsa-miR-200b-3p, hsa-miR-200c-3p, hsa-miR-203b-3p, hsa-miR-204-5p, hsa-miR-2054, hsa-miR-206, hsa-miR-20a-5p, hsa-miR-20b-5p, hsa-miR-21-5p, hsa-miR-211-5p, hsa-miR-217-5p, hsa-miR-218-1-3p, hsa-miR-218-2-3p, hsa-miR-22-3p, hsa-miR-221-3p, hsa-miR-221-5p, hsa-miR-224-3p, hsa-miR-23a-3p, hsa-miR-23b-3p, hsa-miR-27a-3p, hsa-miR-27b-3p, hsa-miR-298, hsa-miR-29a-3p,
hsa-miR-29b-3p, hsa-miR-302a-5p, hsa-miR-302b-5p, hsa-miR-302c-5p, hsa-miR-302d-5p, hsa-miR-30a-5p, hsa-miR-30b-5p, hsa-miR-30c-5p, hsa-miR-30d-5p, hsa-miR-30e-5p, hsa-miR-31-3p, hsa-miR-3120-3p, hsa-miR-3126-5p, hsa-miR-3143, hsa-miR-3153, hsa-miR-3155a, hsa-miR-3155b, hsa-miR-3158-5p, hsa-miR-3163, hsa-miR-3173-3p, hsa-miR-3180-5p, hsa-miR-3187-5p, hsa-miR-3194-3p, hsa-miR-324-3p, hsa-miR-329-3p,
hsa-miR-335-3p, hsa-miR-335-5p, hsa-miR-340-5p, hsa-miR-34a-5p, hsa-miR-3606-3p, hsa-miR-3616-5p, hsa-miR-362-3p, hsa-miR-362-5p, hsa-miR-3646, hsa-miR-3654, hsa-miR-3658, hsa-miR-365a-3p, hsa-miR-3662, hsa-miR-3672, hsa-miR-3680-5p, hsa-miR-3685, hsa-miR-369-3p, hsa-miR-3692-3p, hsa-miR-376a-3p, hsa-miR-376c-3p, hsa-miR-378a-3p, hsa-miR-384, hsa-miR-3915, hsa-miR-3924, hsa-miR-3928-3p,
hsa-miR-3934-5p, hsa-miR-3938, hsa-miR-3941, hsa-miR-3942-3p, hsa-miR-3972, hsa-miR-411-5p, hsa-miR-424-5p, hsa-miR-4255, hsa-miR-4263, hsa-miR-4275, hsa-miR-4282, hsa-miR-429, hsa-miR-4310, hsa-miR-4311, hsa-miR-4317, hsa-miR-433-3p, hsa-miR-4418, hsa-miR-4422, hsa-miR-4438, hsa-miR-448, hsa-miR-4510, hsa-miR-4519, hsa-miR-4524a-5p, hsa-miR-4524b-5p, hsa-miR-454-5p,
hsa-miR-455-5p, hsa-miR-4632-3p, hsa-miR-4635, hsa-miR-4639-3p, hsa-miR-4643, hsa-miR-4653-3p, hsa-miR-466, hsa-miR-4661-5p, hsa-miR-4693-3p, hsa-miR-4706, hsa-miR-4747-5p, hsa-miR-4749-5p, hsa-miR-4755-3p, hsa-miR-4779, hsa-miR-4780, hsa-miR-4789-3p, hsa-miR-4789-5p, hsa-miR-4793-5p, hsa-miR-4795-5p, hsa-miR-4796-3p, hsa-miR-4796-5p, hsa-miR-4798-3p, hsa-miR-4799-5p, hsa-miR-483-3p, hsa-miR-484,
hsa-miR-486-5p, hsa-miR-487a-3p, hsa-miR-496, hsa-miR-497-5p, hsa-miR-5006-5p, hsa-miR-5007-5p, hsa-miR-500b-5p, hsa-miR-501-3p, hsa-miR-501-5p, hsa-miR-5011-5p, hsa-miR-502-3p, hsa-miR-503-5p, hsa-miR-509-3-5p, hsa-miR-509-5p, hsa-miR-513a-3p, hsa-miR-513c-3p, hsa-miR-516b-5p, hsa-miR-5187-3p, hsa-miR-5189-3p, hsa-miR-5189-5p, hsa-miR-5196-5p, hsa-miR-5197-3p, hsa-miR-519a-3p, hsa-miR-519b-3p, hsa-miR-519c-3p,
hsa-miR-519d-3p, hsa-miR-520a-5p, hsa-miR-522-3p, hsa-miR-525-5p, hsa-miR-526b-3p, hsa-miR-541-5p, hsa-miR-542-3p, hsa-miR-545-3p, hsa-miR-548a-5p, hsa-miR-548ab, hsa-miR-548ac, hsa-miR-548ad-5p, hsa-miR-548ae-3p, hsa-miR-548ae-5p, hsa-miR-548ah-3p, hsa-miR-548aj-3p, hsa-miR-548ak, hsa-miR-548am-3p, hsa-miR-548am-5p, hsa-miR-548ap-5p, hsa-miR-548aq-3p, hsa-miR-548aq-5p, hsa-miR-548ar-5p, hsa-miR-548as-5p, hsa-miR-548au-5p,
hsa-miR-548av-5p, hsa-miR-548ay-5p, hsa-miR-548b-3p, hsa-miR-548b-5p, hsa-miR-548bb-3p, hsa-miR-548bb-5p, hsa-miR-548c-5p, hsa-miR-548d-3p, hsa-miR-548d-5p, hsa-miR-548e-5p, hsa-miR-548h-3p, hsa-miR-548h-5p, hsa-miR-548i, hsa-miR-548j-3p, hsa-miR-548j-5p, hsa-miR-548k, hsa-miR-548l, hsa-miR-548o-5p, hsa-miR-548w, hsa-miR-548x-3p, hsa-miR-548y, hsa-miR-548z, hsa-miR-552-5p, hsa-miR-5579-3p, hsa-miR-558,
hsa-miR-5580-3p, hsa-miR-5582-5p, hsa-miR-5586-3p, hsa-miR-5589-3p, hsa-miR-559, hsa-miR-5590-3p, hsa-miR-561-3p, hsa-miR-5680, hsa-miR-5692a, hsa-miR-573, hsa-miR-576-5p, hsa-miR-583, hsa-miR-590-5p, hsa-miR-603, hsa-miR-6071, hsa-miR-6077, hsa-miR-6081, hsa-miR-612, hsa-miR-6127, hsa-miR-6129, hsa-miR-6130, hsa-miR-6133, hsa-miR-6165, hsa-miR-622, hsa-miR-646,
hsa-miR-6507-5p, hsa-miR-660-3p, hsa-miR-663a, hsa-miR-665, hsa-miR-670-3p, hsa-miR-6715a-3p, hsa-miR-6715b-3p, hsa-miR-6721-5p, hsa-miR-6733-5p, hsa-miR-6739-5p, hsa-miR-6742-3p, hsa-miR-6744-5p, hsa-miR-6747-3p, hsa-miR-6757-3p, hsa-miR-6777-5p, hsa-miR-6778-3p, hsa-miR-6783-3p, hsa-miR-6783-5p, hsa-miR-6787-3p, hsa-miR-6787-5p, hsa-miR-6791-3p, hsa-miR-6794-3p, hsa-miR-6807-3p, hsa-miR-6828-3p, hsa-miR-6829-3p,
hsa-miR-6832-3p, hsa-miR-6834-5p, hsa-miR-6835-3p, hsa-miR-6836-3p, hsa-miR-6838-5p, hsa-miR-6852-5p, hsa-miR-6860, hsa-miR-6864-3p, hsa-miR-6866-3p, hsa-miR-6870-3p, hsa-miR-6875-5p, hsa-miR-6883-3p, hsa-miR-6884-3p, hsa-miR-6885-3p, hsa-miR-6891-5p, hsa-miR-6894-5p, hsa-miR-7-5p, hsa-miR-7154-3p, hsa-miR-7157-5p, hsa-miR-7158-3p, hsa-miR-744-3p, hsa-miR-760, hsa-miR-765, hsa-miR-766-5p, hsa-miR-7853-5p,
hsa-miR-7856-5p, hsa-miR-8054, hsa-miR-8073, hsa-miR-8084, hsa-miR-8485, hsa-miR-9-3p, hsa-miR-924, hsa-miR-92a-3p, hsa-miR-92b-3p, hsa-miR-93-5p, hsa-miR-939-3p, hsa-miR-9500, hsa-miR-96-3p, hsa-miR-96-5p

microRNA set: neurotrophin TRKA receptor binding (GO:0005168)
